# Alteration of consciousness

Organism: Homo sapiens
Source: Enrichr library PheWeb 2019
Set type: genes mapped to variants associated with a trait
Resource: http://pheweb.sph.umich.edu/

Genes (23):
- C11orf58 (chromosome 11 open reading frame 58)
- CHRM3 (cholinergic receptor muscarinic 3)
- CRMP1 (collapsin response mediator protein 1)
- DNAH11 (dynein axonemal heavy chain 11)
- DRC11 (dynein regulatory complex subunit 11)
- ETNK1 (ethanolamine kinase 1)
- EVC (EvC ciliary complex subunit 1)
- GPC5 (glypican 5)
- GRPEL1 (GrpE like 1, mitochondrial)
- IFNA21 (interferon alpha 21)
- IL12RB1 (interleukin 12 receptor subunit beta 1)
- KAZN (kazrin, periplakin interacting protein)
- LMNTD1 (lamin tail domain containing 1)
- NETO1 (neuropilin and tolloid like 1)
- ONECUT2 (one cut homeobox 2)
- PDE8A (phosphodiesterase 8A)
- SOX6 (SRY-box transcription factor 6)
- TAPT1 (transmembrane anterior posterior transformation 1)
- TIGD2 (tigger transposable element derived 2)
- TTC34 (tetratricopeptide repeat domain 34)
- TTLL7 (tubulin tyrosine ligase like 7)
- TUT7 (terminal uridylyl transferase 7)
- WDR7 (WD repeat domain 7)
